Organism: Canis lupus familiaris
Source: Gene Ontology annotations
Aspect: molecular function
Evidence codes: IBA biological aspect of ancestor; IEA electronic annotation

Genes annotated directly (1):
- CTH: enables, IBA; IEA

GO term: cystathionine gamma-lyase activity
Catalysis of the reaction: L-cystathionine + H2O = 2-oxobutanoate + L-cysteine + NH4+.
Identifier: GO:0004123
Parent terms: is a carbon-sulfur lyase activity
